negative regulation of RNA polymerase II transcriptional preinitiation complex assembly
Homo sapiens, miEAA, miRPathDB GO Biological process mature

microRNAs (2):
hsa-miR-3174, hsa-miR-4707-3p
